Gene set: Brenner Tumor
Species: Homo sapiens
Database: Harmonizome dataset DisGeNET Gene-Disease Associations
Link: https://www.disgenet.org/browser/0/1/0/C0006160
Set type: disease
Association: gene-disease associations curated from genetic association studies
Measurement: genetic association by data aggregation from genome-wide association and other genetic association studies

Genes (12):
- CCND1 (cyclin D1)
- CDKN2A (cyclin dependent kinase inhibitor 2A)
- CYLD (CYLD lysine 63 deubiquitinase)
- EGFR (epidermal growth factor receptor)
- KRAS (KRas proto-oncogene, GTPase)
- MDM2 (MDM2 proto-oncogene)
- MYC (MYC proto-oncogene, bHLH transcription factor)
- PIK3CA (phosphatidylinositol-4,5-bisphosphate 3-kinase catalytic subunit alpha)
- SATB2 (SATB homeobox 2)
- SIX2 (SIX homeobox 2)
- TERT (telomerase reverse transcriptase)
- TP53 (tumor protein p53)
